progesterone receptor-positive breast cancer
Homo sapiens, DisGeNET, all sources

UMLS: C4733094
Class: Neoplastic Process

Score 0.1 to 0.3 (2):
ESR1, PGR

Score below 0.1, mostly text-mined (26):
ERBB2, BRCA1, AR, ATM, KLF5, ERCC2, ESR2, PTK2B, FGFR2, PRL, SPRR1A, STAT1, TERT, XRCC4, PRRC2A, PSCA, PTP4A2, STC2, IRS2, ABCG2, SLCO1B1, ADAM29, WSB1, RBM38, RAB25,
CRB3
